retrograde neuronal dense core vesicle transport
Caenorhabditis elegans, Gene Ontology annotations

The directed movement of neuronal dense core vesicles along axonal microtubules towards the cell body.

Identifier: GO:1990049
Synonyms: retrograde dense core granule trafficking; retrograde dense core granule transport
Parent terms: is a retrograde axonal transport; is a vesicle transport along microtubule; is a dense core granule cytoskeletal transport
Aspect: biological process
Evidence codes: IBA biological aspect of ancestor

Genes annotated directly (1):
- unc-104 (Kinesin-like protein unc-104): involved in, IBA
